Organism: Mus musculus
Source: Alliance of Genome Resources curated wild-type expression
Aspect: anatomical structure
Further genes annotated only to more specific terms: 1238

Genes expressed here (17):
- Phex (phosphate regulating endopeptidase homolog, X-linked): (TS24, immunohistochemistry) PMID:11811562
- Pdgfc (platelet-derived growth factor, C polypeptide): (TS23, RNA in situ) PMID:10960785
- Bmp8a (bone morphogenetic protein 8a): (TS23, RNA in situ) PMID:9070944
- Clec2d (C-type lectin domain family 2, member d): (TS23, RNA in situ) PMID:11278931; (TS23, immunohistochemistry) PMID:11278931
- Nkx3-2 (NK3 homeobox 2): (TS24, RNA in situ) PMID:9256352
- Sox9 (SRY (sex determining region Y)-box 9): (TS23, RNA in situ) PMID:9119111; (TS24, RNA in situ) PMID:9119111
- Bmp6 (bone morphogenetic protein 6): (TS25, RNA in situ) PMID:2481605
- Col2a1 (collagen, type II, alpha 1): (TS23, RNA in situ) PMID:9119111; (TS24, RNA in situ) PMID:9119111; 3 more
- Dclk1 (doublecortin-like kinase 1): (TS24, RNA in situ) PMID:23918955
- Npnt (nephronectin): (TS23, immunohistochemistry) PMID:19944102; (TS23, northern) PMID:19944102; 1 more
- Bmp2 (bone morphogenetic protein 2): (TS23, RNA in situ) PMID:2481605; (TS26, RNA in situ) PMID:2481605
- Ucma (upper zone of growth plate and cartilage matrix associated): (TS25, immunohistochemistry) PMID:17707622
- Trpv4 (transient receptor potential cation channel, subfamily V, member 4): (TS27, knock-in reporter) PMID:33620083
- Serpina5 (serine (or cysteine) peptidase inhibitor, clade A, member 5): (TS24, immunohistochemistry) PMID:20229239
- Mmp8 (matrix metallopeptidase 8): (TS23, RNA in situ) PMID:21267068
- Fgfr3 (fibroblast growth factor receptor 3): (TS26, RNA in situ) PMID:9032024
- Arf6 (ARF GTPase 6): (TS23, RNA in situ) PMID:21069828

Structure: limb skeleton
Identifier: EMAPA:32702
Parent terms: part of limb; part of appendicular skeleton
Child terms with annotated genes: forelimb skeleton (558); hindlimb skeleton (1145)
